Relations of Homo sapiens SANBR in curated interaction databases, through Pathway Commons

SANBR interacts with APEX1 (BioGRID) [PMID 28986522]; APP (BioGRID) [PMID 21832049]; CAT (IntAct/BioGRID) [PMID 29568061]; CSTPP1 (BioGRID) [PMID 33961781]; H1-2 (IntAct/BioGRID) [PMID 30021884]; LRRC49 (IntAct/BioGRID) [PMID 28514442, 33961781]; NICN1 (IntAct/BioGRID) [PMID 28514442, 33961781]; ROS1 (IntAct/BioGRID) [PMID 35384245]; SRPK1 (IntAct/BioGRID) [PMID 23602568]; TPGS1 (BioGRID) [PMID 33961781]; TTLL1 (IntAct/BioGRID) [PMID 28514442, 33961781].